# FAM192A

Organism: Homo sapiens
Source: Enrichr library BioPlex 2017
Set type: proteins that physically interact with the named protein or belong to its complex
Resource: http://bioplex.hms.harvard.edu/

Genes (16):
- PSME3 (proteasome activator subunit 3)
- RPL15 (ribosomal protein L15)
- PPM1E (protein phosphatase, Mg2+/Mn2+ dependent 1E)
- PSMB3 (proteasome 20S subunit beta 3)
- HUS1B (HUS1 checkpoint clamp component B)
- RASL10B (RAS like family 10 member B)
- CAMTA2 (calmodulin binding transcription activator 2)
- RAB40AL (RAB40A like)
- RAB40A (RAB40A, member RAS oncogene family)
- CCDC69 (coiled-coil domain containing 69)
- CLK3 (CDC like kinase 3)
- RSRP1 (arginine and serine rich protein 1)
- PSMB9 (proteasome 20S subunit beta 9)
- MRPS34 (mitochondrial ribosomal protein S34)
- IL17RE (interleukin 17 receptor E)
- TP53TG5 (TP53 target 5)
